Organism: Homo sapiens
Source: miEAA, NPInter mature

microRNAs (17):
hsa-miR-1202 hsa-miR-1294 hsa-miR-143-3p hsa-miR-2053 hsa-miR-2054 hsa-miR-216a-3p hsa-miR-302f hsa-miR-374b-3p hsa-miR-380-3p hsa-miR-455-3p hsa-miR-505-3p hsa-miR-507 hsa-miR-513b-5p hsa-miR-521 hsa-miR-557 hsa-miR-568 hsa-miR-9-3p

microRNA set: STEAP3
